Liddle Syndrome
Homo sapiens, DisGeNET, curated associations

UMLS: C0221043
Class: Disease or Syndrome

Associated genes (4):
- SCNN1B (sodium channel epithelial 1 subunit beta): score 0.90; CTD, GENOMICS_ENGLAND, ORPHANET, UNIPROT; 8 papers
- SCNN1G (sodium channel epithelial 1 subunit gamma): score 0.60; GENOMICS_ENGLAND, ORPHANET; 1 papers
- SCNN1A (sodium channel epithelial 1 subunit alpha): score 0.54; CTD, ORPHANET; 2 papers
- REN (renin): score 0.35; CTD; 1 papers
